Harderoporphyria
Homo sapiens, Orphanet rare diseases and associated genes

Identifier: ORPHA:659672
Parent terms: is a Erythropoietic porphyria; is a Rare constitutional hemolytic anemia due to an enzyme disorder

Associated genes (1):
- CPOX (coproporphyrinogen oxidase): disease-causing germline mutation(s), PMID:30828546
